# carboxykinase

Organism: Homo sapiens
Source: Harmonizome dataset GeneRIF Biological Term Annotations
Set type: biological term
Association: gene-biological term associations from literature-supported statements describing functions of genes
Measurement: association by literature curation

Genes (9):
PCK1 CEBPA PCK2 SREBF1 C1QL3 MIR33B SP1 CEBPB HNRNPD
